ZFP2 (ZFP2 zinc finger protein)
Homo sapiens, ChEA3 tissue library, endocrine glands

Content: genes co-expressed with the factor in samples of this tissue

Co-expressed genes (300):
HDDC2, PRAP1, HNRNPDL, RPS16, CES1P1, RP11-169K16.8, CFAP46, CTD-2027I19.2, RP5-874C20.8, TMEM59, SH2D4B, RP11-296A16.1, HS3ST6, DBX2, CYP3A7-CYP3A51P, CTD-2026G22.1, MMP27, CRHR2, ALDH3A1, RP3-369A17.6, TNNT1, CANX, CTC-260E6.2, YBX3, MAT2B,
ART5, TSKS, SPATA9, MYL2, THPO, TNNT3, CATSPER3, SLN, SELENOV, PROC, TRDN, WDR38, XPNPEP2, SBK3, OPN4, SLC5A11, AURKC, CFAP61, C1orf87, TNNI2, THRAP3P1, ODAM, ASGR2, AC002310.11, SPINK5,
FIP1L1, LARP4P, PMF1-BGLAP, AMPD1, RASL10A, CCDC47, ZFP91-CNTF, APOBEC3H, DHRS7C, SPMIP6, ARPC4-TTLL3, JAKMIP1, RAP1A, THSD7B, NT5C3AP1, ILKAP, AC002985.3, LOC102724594, RIBC1, FLNC, RTF2, C9orf43, RBM11, PCBP3, ASIP,
IL18RAP, RP11-578F21.6, RASGEF1C, RP1-130H16.18, TMEM151A, VIP, SPEF1, TTLL10, RP11-443P15.2, GLI1, KRI1, LARP7, ANKDD1B, KCNE2, ACTN2, TULP2, CRYZ, AIMP1, ALG1L1P, TRIP4, PPP1R36, GOLGA8K, SMTNL1, CSDE1, RGS7,
GLRA4, PRRG2, SLC6A12, CUTC, TBX22, KRABD1, MORN1, UNC45B, TAC1, DDX23, KEAP1, HSPA12B, IRX6, DYRK4, IFT54, ASB14, MYH15, CACNG6, TNNI1, CIROZ, ANGPTL8, BBOX1, GOLGA8VP, STYK1, EBF3,
GORASP2, ING4, SEL1L2, FBXL5, SLC26A9, NSMCE1, THRAP3, MAGOH, IMPACT, SLC26A5, GDF10, NRG3, MTMR14, CASC3, CNTN3, DNAJA2, STIMATE-MUSTN1, WEE2, VIT, TRIM63, NSMCE4A, ZNF30, KIAA1755, MYF6, FUBP3,
RRP36, SERPINF2, PARD6A, GSTM1, MAP7D1, CTNNAL1, DCAF6, UPF2, ZNF76, HAAO, GLOD5, SH2D2A, GAL3ST1, TRA2A, MBD2, MYOZ1, ABLIM2, CAVIN4, KCNH8, PTPRA, MIOS, ATP6V0C, SPIN2B, RP11-343C2.11, HNRNPUL2-BSCL2,
FKBP7, BAG3, ZKSCAN8P1, GSTM4, RP11-548K23.11, BMX, CLEC5A, ZMAT2, CCNJ, INTS10, DNAI1, SGF29, SPAG7, ZDHHC1, KLHDC9, PPP1R3F, CES1, TMEM87A, CBLC, EGF, NPAS1, ERC2, NRIP2, POP5, ENO3,
WASHC3, GLMN, SNX17, EIF1, BFSP1, ZNF622, CACNA2D2, HSPA4, MYRIP, HYI, RAD23A, PRIMPOL, PCDH19, CIRBP, TCEAL9, ELAVL4, SLC2A9, PKIG, NRAP, CCDC191, RAD21L1, CCAR2, MBIP, MSL3, ZFP69,
NUP107, STX19, FHL1, NAE1, DSCAML1, SELENOS, TAS2R14, CDO1, AMD1P3, AC008074.1, ARHGEF33, C17orf58, CCDC192, SPA17, GLS2, PHOSPHO2, COP1, CPQ, CBY1, MDH1B, USP11, TECTA, RSPH1, C11orf52, LYPLAL1,
PTPMT1, GATD3, HOXD3, DYNC1I1, USP30, PDE1A, PARN, SLC6A13, LEP, LRRFIP2, PPWD1, ZFYVE21, ALKBH3, SEMA5B, EIPR1, GOLGA5, REM1, EXOC2, ARPP21, RTN2, USH1C, ZHX1-C8orf76, VTI1BP1, CHD4, TFCP2,
KCNQ4, SHD, MAGOHB, ALKBH2, PEX14, XIRP2, RNF167, C8G, PLCD4, TRAPPC13, RBM34, CCDC154, PSME1, RMP64, SLC17A7, DTX2P1, SLC49A3, COPS6, EFNA3, INMT-MINDY4, SECTM1, LRRC23, RP11-481E4.1, ZNF423, RP11-1046B16.1
